# chemical compound accumulation: decreased (2-oxoglutarate(2-))

Organism: Saccharomyces cerevisiae S288C
Source: Saccharomyces Genome Database phenotype annotations

Genes whose perturbation gives this phenotype (4):
- DLD3 (D-lactate dehydrogenase): null, classical genetics, decreased levels in the extracellular medium PMID:26774271
- IDH2 (isocitrate dehydrogenase (NAD(+)) IDH2): null, classical genetics, glyerol/lactate carbon source PMID:15574419; null, classical genetics, glucose carbon source PMID:15574419
- PRO1 (glutamate 5-kinase): unspecified, classical genetics, decrease in the intracellular ratio of 2-oxoglutarate compared to wt PMID:32748014
- IDP1 (isocitrate dehydrogenase (NADP(+)) IDP1): null, classical genetics, glyerol/lactate carbon source PMID:15574419

Parent terms: is a chemical compound accumulation: decreased
